GO term: Sm-like protein family complex
Species: Rattus norvegicus
Database: Gene Ontology annotations
Description: A protein complex containing members of the Like-Sm family of proteins, which includes both the Sm proteins and the Lsm proteins, and which generally form hexameric or heptameric ring structures which bind to RNA. While some of these ring complexes may form independently of RNA, many only form in association with their target RNA. In addition to Lsm-family proteins, many of these complexes contain additional protein members. Members of this family of complexes include the snRNPs which comprise the majority of the spliceosome. Others are involved in the 5' to 3' degradation pathways of mRNAs in the cytoplasm and of unspliced transcripts in the nucleus, as well as other diverse roles.
Identifier: GO:0120114
Parent terms: is a protein-containing complex
Child terms with annotated genes: small nuclear ribonucleoprotein complex (905); SMN complex (11); pICln-Sm protein complex (10); SMN-Gemin2 complex (1); SMN-Sm protein complex (23); Lsm2-8 complex (9); Lsm1-7-Pat1 complex (3)
Aspect: cellular component
Further genes annotated only to more specific terms: 917
Evidence codes: IBA biological aspect of ancestor

Genes annotated directly (1):
- Gemin7l1 (gem (nuclear organelle) associated protein 7-like 1): part of, IBA
